# sensory perception of salty taste

Organism: Homo sapiens
Source: Gene Ontology annotations
Aspect: biological process
Evidence codes: NAS non-traceable author statement

The series of events required to receive a salty taste stimulus, convert it to a molecular signal, and recognize and characterize the signal. This is a neurological process.

Genes annotated directly (4):
- SCNN1A (sodium channel epithelial 1 subunit alpha): involved in, NAS PMID:22983350
- SCNN1B (sodium channel epithelial 1 subunit beta): involved in, NAS PMID:22983350
- SCNN1D (sodium channel epithelial 1 subunit delta): involved in, NAS PMID:22983350
- SCNN1G (sodium channel epithelial 1 subunit gamma): involved in, NAS PMID:22983350

Complexes and other annotated entities (3):
- Amiloride-sensitive sodium channel complex, alpha-beta-gamma: involved in, NAS PMID:22983350
- Amiloride-sensitive sodium channel complex, delta-beta-gamma: involved in, NAS PMID:22983350
- Amiloride-sensitive sodium channel complex, delta-alpha-beta-gamma: involved in, NAS PMID:22983350

Identifier: GO:0050914
Synonyms: salty taste perception
Parent terms: is a sensory perception of taste
